# Q0E9C5

Organism: Drosophila melanogaster
Source: GTRD 18.06
Method: at least one ChIP-seq meta-cluster of the factor in the promoter, -1000 to +100 bp from the transcription start site

Bound genes (3184):
fsd, fkh, CG7985, snRNA:U1:95Ca, mrva, CG12194, Csl4, abs, mRpL41, subdued, Orp8, Syx4, CtBP, nxf4, Swip-1, Tis11, CaBP1, l(2)k01209, rudhira, CG15601, Sox14, CG12321, PKD, CG10462, ND-AGGG,
Nubpl, croc, EndoA, CG15891, pre-mod(mdg4)-W, SmD3, Vha16-5, Ns1, Hr38, SLIRP2, lncRNA:CR44966, rdgA, RpS27, CG31038, FBgn0025687, Fas2, CAP, osi, tum, car, Sh3beta, lncRNA:CR43256, snoRNA:Psi18S-301, Dsor1, rdog,
NetA, CG5068, Oda, Cyp6a9, E(spl)m3-HLH, arx, lncRNA:CR44339, meso18E, CG3817, CG10543, CG14207, CheB42c, Zmynd8, mRpL34, asRNA:CR46263, Hex-A, Mrp4, CG5776, GLS, asRNA:CR45928, cpa, tweek, crol, ATPsynO, CG7744,
snoRNA:U3:9B, RhoBTB, sloth2, Nacalpha, GlnRS, CG10011, CG2614, RpL17, RhoU, CG3358, sdt, ome, kn, Cdc50, prd1, snoRNA:Me18S-C1968, snoRNA:Psi18S-176, Tret1-1, ergic53, Idh3a, CG41128, roq, Pvf1, Pur-alpha, CG13506,
polo, FBgn0044510, Rack1, swa, Pym, Dph1, UQCR-C1, Jupiter, Sap30, CG4927, CG15771, Fkbp14, Phf7, CG6126, snoRNA:Me28S-G3081a, esc, Mtl, apt, snRNP-U1-C, CG13551, Anp, Lamtor2, CG9839, E(bx), Mnt,
CCT5, Abp1, CG12128, CG15784, shv, Syx13, CG15387, MED21, lncRNA:CR31044, BCL7-like, Mekk1, Gbs-70E, CG30379, CG5116, Sema1b, His4r, ct, foxo, CG13893, Glyp, CG11409, Nprl3, CG14710, Pop2, scaRNA:MeU1b-A234,
CLIP-190, Thor, snoRNA:Psi18S-640a, Hrd3, cpx, MFS14, CG6231, sktl, yki, Lon, Sfmbt, Epg5, COX8, CG12237, cher, CG9062, glob1, heca, GstT3, CG43293, conv, CG13117, kek1, disco-r, CG4860,
lncRNA:CR45297, CG3107, gce, CG3253, CG31743, Rpn1, CG17600, lncRNA:Hsromega, AP-1sigma, FBgn0025683, lncRNA:CR44092, CG11151, RpS6, Mcr, Ziz, hpo, rau, wor, Zwilch, CG13018, bdg, Naa30A, loco, Mur2B, CG4267,
CG31140, CG2924, Sar1, RpL28, raw, CG17202, CG5199, Cyfip, Dad, lncRNA:CR43945, Wee1, chif, CG17570, srp, CG17575, CG12768, CG31287, Act5C, Mmp2, CG14971, RpS15Aa, en, snoRNA:Me28S-G3255a, disco, Prx2,
sgll, vtd, RpS28a, Or9a, dod, msl-1, tinc, Ndfip, CG17078, Cbs, snoRNA:Psi28S-2648, CG2993, Fsn, hiw, Ric, UQCR-11, CG12744, FBgn0261381, drpr, CG15211, CG32452, EndoGI, CG13380, Best1, CG42381,
Rca1, CG18011, RpL34b, CG2211, Gapdh2, CG3165, Axn, SkpB, CHKov1, Sam-S, vih, Mpp6, Prps, asRNA:CR44962, btd, Mapmodulin, trbd, CG15743, CG10527, Tapdelta, jigr1, lncRNA:CR43650, Gdh, eIF3k, CG13220,
g, RanGAP, CG6287, LysX, stc, GstO1, COX7C, CG8043, Flad1, l(1)G0320, Sap47, CG12567, Psc, CG8414, CG14223, CG9801, alpha-Man-Ib, oc, rumi, frj, Idgf3, a6, CG13204, CG1888, RNaseMRP:RNA,
CG2656, SC35, RpLP0-like, CG8079, sca, CG11791, snRNA:U2:34ABb, sug, GEFmeso, Alg1, Smg5, CG15514, CG30122, Parg, lin-52, asRNA:CR45895, baz, Dpm3, hrm, Inx7, mxc, Dek, CG1116, Caf1-105, CG41099,
CR45716, fz2, CG9577, lola, CG30120, Shc, sau, ari-1, pnut, CSN6, Ns2, Rho1, ScpX, capu, CG31174, fy, CG31125, CG4612, tRNA:iMet-CAT-1-4, Deaf1, lncRNA:CR45962, IntS6, CG14292, JhI-21, CG34033,
Ran, Sema5c, CG5707, Reps, r-l, CG4596, asRNA:CR44382, Dif, CG8314, alpha-Est10, Vha16-1, galla-1, Su(dx), CG31381, fbp, CG9932, Dscam1, CG9436, cwo, ogre, Ranbp16, CG11180, gbb, Slmap, prod,
CG33635, CG3448, Pdhb, CG13016, snoRNA:Me28S-G2173, GstS1, Gr97a, mEFTs, snoRNA:Me28S-A2113, unc-4, Setx, Mlc-c, Rrp5, Tsp42Ea, Fim, RpS20, ZAP3, sei, CR15345, CG17683, CG6785, CG1812, olf413, IP3K2, CG9008,
Clic, PhKgamma, APP-BP1, Cyp1, Diap1, lncRNA:CR42549, tRNA:Ile-AAT-1-3, CG33095, ScsbetaG, Toll-7, pdm3, lncRNA:CR43611, AlkB, RpL21, Mical, lncRNA:CR33218, CG43367, PAPLA1, CG10555, Mfe2, CG12091, Mybbp1A, mRpS26, how, Sobp,
Arglu1, CG4822, klu, lncRNA:CR45540, Nup93-2, snRNA:U4:39B, CG6420, Snx3, Xe7, CG30427, Ace, CG30349, CG6791, CG44774, FBgn0264816, TfIIA-L, Syn2, CG34164, mRpS6, CG5515, mam, inv, lncRNA:CR44763, lncRNA:CR43644, PTPMT1,
Kpc1, CG15199, Naa60, Adss, CG9776, CG42542, lncRNA:CR45531, snoRNA:Psi18S-525a, CG33080, RpL38, tRNA:Tyr-GTA-1-8, LRR, CG3397, lncRNA:CR45973, emc, tow, mus301, dsd, dj-1beta, lncRNA:CR44784, RYBP, Rala, CG1943, Kah, Pde11,
Lsd-2, papi, bves, CG10600, CG10375, CG14777, osp, CG15445, tRNA:Trp-CCA-2-4, fand, Snp, spz, beta-PheRS, Etfb, CG17778, FBgn0086082, CG1105, Actn, Mvk, CG7879, HisCl1, FBgn0014002, Phyhd1, ph-d, CG1907,
Dgp-1, CG30046, CG1635, kud, Sirt1, Galphaf, FBgn0263755, Pdp1, CG11839, CG46315, PDCD-5, ftz-f1, Yeti, CG3038, CG42512, kis, nanos, CstF64, Vsx2, CG11247, Adar, RpS17, Ude, pAbp, ArgRS,
smg, wts, CG3021, lncRNA:CR32218, LRP1, lncRNA:CR46258, MICU3, cuff, MYPT-75D, Rpn6, Set2, Reg-5, lncRNA:CR45568, Hers, Prp16, CG17059, ex, Atg8a, r2d2, CG8188, Synj, CG4497, Gug, CG10444, Pino,
CG5823, cora, mei-P26, Prosalpha6, lncRNA:CR43907, bys, Arc1, Ube4B, CG5004, ham, snoRNA:Me18S-C1831, CG13698, msn, E23, E5, CG12299, snoRNA:Psi28S-1232, gammaTub23C, alt, CG33791, FASN1, Nup44A, CG10646, Gs1, lncRNA:CR32582,
Lim1, CG8569, robo2, RAF2, Snx27, Fhos, RyR, Rcd-1, Pex13, Bro, scaRNA:MeU5-C46, PAN2, ro, msk, CG3862, CG10565, CG8066, UbcE2H, lncRNA:CR45181, RpL27A, Nup205, sowah, CG14502, CrebA, CG8249,
BckdhA, Acox3, CG32161, REG, pths, wdb, CG34417, FBgn0053199, Frl, milt, RpS3A, Galphao, jagn, Lnpk, CG5953, jet, Dd, CG4829, wmd, Sfxn2, CG3337, lbm, CG9215, Rac2, Rcc1,
CG42497, lncRNA:CR44589, Rgl, CG2310, smash, NC2alpha, Meltrin, rhea, slv, CG12065, CG7394, CG33792, Prx6b, CG30389, Trmt112, M7BP, Fdh, CG42526, lncRNA:CR43626, Mkp3, FBgn0259705, SoxN, CG42488, Rift, THADA,
dlp, lncRNA:CR43287, Cnx14D, CG40006, CG2004, lncRNA:CR43883, Irk1, Ufd1, Prosbeta1, HUWE1, tsh, Fer2LCH, Nelf-A, CG7789, Fbxl4, Nrt, RpL36A, Atg18b, sqh, dikar, salm, CG33169, lmgA, Dfd, dwg,
mars, lncRNA:CR43459, Npc1a, Pak, Best2, asRNA:CR44095, Rm62, CG32512, eIF2Bbeta, CG31230, CG2765, ssp3, Cortactin, CR33222, CG32767, lncRNA:CR44999, nero, Paics, stl, CG8010, CG9902, Pka-R2, CycE, dup, PHDP,
Targ3, CNBP, wrm2, Vha68-1, CG6574, dome, CG13004, CG9992, bru2, CG13014, CG5611, wrm1, BNIP3, RpL3, Ac13E, Cph, ArfGAP3, spri, mRpL33, CG30289, Amun, Vha13, ave, Lrch, Dg,
Caf1-180, CG13917, snRNA:U11, mir-4949, Phs, wap, Sptz, FBgn0263039, MP1, CG8841, CG32264, Dph4, mask, Piezo, CG18135, Pop4, betaTub56D, Glo1, lncRNA:CR46268, sloth1, CG10433, Pu, SH3PX1, Bicra, Pep,
mRpL3, asRNA:CR46055, bcd, Ant2, Zcchc7, dmt, Cln7, mtSSB, snama, Eip78C, Bx, CG9067, Sfp26Ad, rdgC, Cyt-b5-r, CG6106, heph, Hcf, CG32425, OXA1L, MESR3, mld, Nup58, Rab2, Gbeta13F,
Cht2, CG44286, CG46319, EMC1, CG12828, hdly, CG10512, snoRNA:Me28S-U2134b, SerRS, Ctu2, put, GstE12, gish, sns, Rme-8, Dsp1, Mvl, snoRNA:Psi18S-1347b, Prosbeta2R2, Karybeta3, RpLP2, Ubc2, CG5290, comm2, eEF1gamma,
CG14778, shg, Atpalpha, lin-28, XNP, Tim10, mRpS14, COX6B, ds, DPCoAC, CG1275, CG8620, FBgn0004364, CG5815, Roe1, CG3609, RpS25, FBgn0285962, Su(H), CG4440, snoRNA:U49:66Da, Ent2, regucalcin, CG12316, CG3061,
Rtca, Tango2, lncRNA:CR44522, tkv, ctrip, RpS30, edl, RtGEF, ZnT77C, lectin-22C, Lpin, lncRNA:CR33963, Scsalpha1, udd, bon, RpL37-1, CG34194, SPoCk, phtf, Vamp7, Bre1, CG33170, Marf1, eIF3c, CG3788,
CG13982, AcCoAS, CG12643, lncRNA:CR45939, CG31041, Gmppa, SMSr, CG11089, Esyt2, Pvr, NAT1, CG13124, beta'COP, pod1, CG9302, Pus10, Blos4, CG31021, SA2, Mer, CG12929, mRpL11, H, CCT2, CG5131,
lilli, lncRNA:CR44679, eIF4A, mRpL4, Set8, Alg-2, PH4alphaEFB, Sans, Elp6, CG32814, snoRNA:Or-CD8, bin3, Rubicon, Aptx, Dab, sima, Wsck, CG17249, mrj, ValRS, CG14100, Spt-I, rgr, pre-mod(mdg4)-C, Cdc42,
G9a, Ip259, CG43295, CG8892, CG8132, CG9300, fog, Sgt1, lncRNA:CR44103, plum, Ank2, Ars2, Dpp10, Nup75, CG8004, CG32547, Top2, mri, ATP8B, PGRP-LE, lncRNA:CR44299, beta-Man, CG9328, CG12010, CG13560,
sdk, Cdk4, Ugt302C1, MED27, CG4119, REPTOR, CG4049, Kdm5, Dis3, CG2641, CG3009, RpS19b, shop, unc-13, Gsc, eas, CG43341, TTLL4A, sog, SecS, asRNA:CR44512, Tango5, alpha-Est9, RpL14, Acn,
RpL36, Megf8, Hsp83, Iswi, bun, CG4338, CG2608, Samuel, Atg18a, CG1910, CG1764, Hsp70Ba, DIP1, RpL32, CG8788, Rab23, RpL23A, mud, Rtf1, RIOK2, mor, CHES-1-like, chrb, Ltn1, FBgn0003888,
bnl, CG3277, CG33932, pros, CG42699, CG1103, CG2747, wrd, vkg, Nup37, CG9286, snoRNA:Me18S-A469, NK7.1, Abd-B, Ptp99A, CG11050, Nrx-1, ci, Usp47, CG13631, CG4301, CG9399, Amph, CG3847, par-6,
GstD1, retn, Pat1, lncRNA:CR45643, CG30010, Pax, Ubi-p5E, vap, Nup98-96, lncRNA:CR45906, Gp150, CG31431, lncRNA:CR44440, lncRNA:CR45820, CG3436, Nost, CG1142, sbm, bbx, ERR, mab-21, alpha-Est1, Mvd, Prosap, asRNA:CR44019,
p130CAS, pbl, NFAT, dnc, CG5214, CG8230, lama, Taf1, caup, yps, rdx, hth, CG43102, Gdap2, RpL29, svr, mtd, CG13252, Dysb, CG33523, CG5885, Strip, lncRNA:CR45168, ATP8A, tei,
FBgn0265434, Exo84, CG12112, Sbds, Tim8, Unc50, lncRNA:CR45639, goe, spen, Unr, CG14085, CG10413, Galt, CG30503, CG2258, CG14671, lncRNA:CR44127, a, Paf-AHalpha, snoRNA:Or-CD11a, mol, ClpP, sut1, Su(var)2-HP2, IntS9,
RhoGAPp190, spi, Boot, Aef1, Idgf2, Cdc14, Svil, p38b, eIF4G2, KP78a, sls, zpg, LanB2, CG7148, l(3)73Ah, P5cr-2, Elp5, barc, mys, LanA, Brd8, spdi, CG9171, tRNA:Gly-GCC-1-12, Tom,
CG11655, Kpc2, tea, Inos, Nhe3, GstE13, tRNA:Ala-TGC-1-1, Mkk4, moody, cv-d, numb, BORCS6, La, FAM21, Hsp27, CG17544, FBgn0266526, CG34136, squ, for, fz, Targ1, Ip6k, Sec16, Pez,
mir-4943, Srp54k, asRNA:CR45028, whd, FBgn0284250, Poxm, Rbfox1, Cmpk, CG2698, Sirup, Doa, CG4806, Rrp42, CG3632, slim, Graf, Treh, Arf6, Hr4, CG2852, CG10343, pre-mod(mdg4)-AD, Tak1, U4-U6-60K, Mrm2,
Krn, tRNA:Arg-ACG-1-1, lncRNA:CR45363, FBgn0050497, Tollo, mir-4968, Myc, ATPsynC, Dh44-R2, lncRNA:CR44222, Tbca, snoRNA:Dek-a, Setd3, CG7183, Frq1, bs, PlexB, Asciz, CG32115, mtgo, Gprk1, mus312, CG13937, CG9386, galectin,
Cpr, Ac76E, rut, CG12104, uzip, Capr, NaCP60E, scyl, CG32573, CG9135, CG7011, sl, tty, tRNA:His-GTG-2-1Psi, eg, stx, jim, CG5087, MESK2, Cnx99A, CG9784, lncRNA:CR44938, Karl, Eip75B, tefu,
CG4297, trx, Gli, hh, robo1, rost, lncRNA:CR45355, Cyp6a20, pxb, sba, sff, Targ2, CG15160, wdp, asRNA:CR43469, CCT8, CG5439, CG15861, CG8419, Dys, CG46314, lncRNA:CR44754, par-1, lncRNA:CR33987, Top3beta,
PAN3, sni, betaTub97EF, Pdk1, CG12896, Rrp40, Mnn1, ken, Trp1, CG7881, lncRNA:CR43431, asRNA:CR43629, CG46339, sm, Vsx1, snoRNA:Psi28S-3327a, CG8765, Sirt4, Ets21C, CG5151, CG8675, Arf1, tRNA:Trp-CCA-2-2, CG10147, CG11360,
CG3815, CG17896, lawc, CG9338, egl, CG6550, Alh, Hr96, CG13085, ppk29, gukh, sty, snoRNA:Psi18S-920, PNPase, ocm, lmgB, hng2, CG8281, 14-3-3zeta, Mcm2, GluProRS, CG15814, Vha55, Alg3, Ugt49B1,
CG6928, CG7484, CG14982, tRNA:Thr-AGT-1-4, Gmap, mts, jing, Jasper, insc, asRNA:CR45121, CG14795, lncRNA:CR45693, RNASEK, lncRNA:CR44974, lncRNA:CR44526, Atxn7, CG34021, RpL26, CG31789, Hmt4-20, tok, CG12535, Polr2F, CG17977, Try29F,
snoRNA:Psi18S-1347a, CG17271, tara, simj, upd2, tRNA:iMet-CAT-1-5, CG33679, l(3)psg2, sqz, CenG1A, wnd, CG7227, Raf, Sap130, Rbsn-5, CG43346, L2HGDH, InR, otp, Drat, Ide, CG3744, Brf, mRpS30, Herp,
Tsp42Ej, larp, Rnp4F, CG42788, snoRNA:Or-CD11b, Flo2, zfh1, CG13531, Mvb12, FBgn0265191, snoRNA:Me28S-A774b, Usp15-31, pre-mod(mdg4)-E, FBgn0032361, Osbp, His2Av, Eip74EF, CG9360, Tsp42Ee, dbr, Spn42Db, nclb, Mes2, CG3163, lncRNA:CR32027,
lncRNA:CR31840, rgn, Grip84, Cypl, CG9641, Pi3K68D, CR43361, hts, RpL10Ab, AnxB11, CG12698, Nf-YA, Sur-8, Nct, CG3902, CG30089, tRNA:Ser-TGA-1-1, CG3894, Ttc19, pre-mod(mdg4)-AE, Dpit47, vg, Spred, CG1824, pum,
lig, Dlc90F, CG1620, Sqor, ATPsyngamma, FBgn0264751, upd3, ASPP, Bsg, CG32533, eIF4H1, mir-4981, TAF1B, eIF2A, CG1677, tRNA:His-GTG-1-4, CG8176, CG34132, mir-4975, CG46306, Mppe, Pcyt1, Ufsp1, Sas-4, Rop,
PolE1, asRNA:CR45714, c12.1, swm, CG12730, Pop1, Kdm3, Rab7, Rgk1, emp, snoRNA:CG43051-a, Mtap, MED9, Fis1, SsRbeta, CG13921, Rcd2, CG15012, Pfrx, kibra, prage, CR43240, Gale, Scr, eRF3,
CG15525, SMC2, l(1)10Bb, MED15, gek, Vha26, Wdr37, RpL5, Ephrin, Mad, asRNA:CR45108, GstT4, Ptp10D, Art3, CG12402, yem, CG1146, PolrMT, bol, Taf8, HtrA2, CG6195, CG9837, Alp12, ras,
unc-5, CkIIalpha, lncRNA:CR43808, FBgn0039959, Gapvd1, CG42353, CG7987, spirit, smid, CG7656, Rpp20, Adf1, cu, Cyp6u1, Spn88Eb, hop, wun, Ntf-2r, CG3918, Galk, Plod, CG32243, Rab26, Atf3, CG31516,
homer, CG5888, CG2865, CR43688, scaf, CG9547, FBgn0267912, cpo, lncRNA:CR44392, CG11825, Spn42Dc, lz, Sras, CG2811, asRNA:CR43889, ckn, asRNA:CR44996, CG7950, Ac78C, ebi, mRpL23, CG12974, LIMK1, crc, lncRNA:CR43242,
xit, Acsl, RpL8, ACC, CG7565, Rnf11, kug, CG18278, CG13390, Nup93-1, CG31064, tRNA:Tyr-GTA-1-7, Tg, CG1074, Cdep, salr, Chsy, RhoGAP19D, wech, CG10479, Argp, Lamp1, CG10336, kay, mus101,
mamo, psq, betaCOP, Dic1, Nxt1, RpL7, Zip102B, CG17574, CG12935, sax, CG14244, CG31808, mir-9374, Tep4, sea, CenB1A, CBP, lncRNA:CR45166, Ing5, CG5196, MFS3, AIMP1, mir-9377, Haspin, stwl,
CG3829, CalpC, CG11309, smp-30, msi, mir-34, sno, Imp, Pus1, asRNA:CR43898, Cdc7, Nuak, pnt, CG11788, boi, alc, CG6656, CG9662, lncRNA:marge, Fdx2, mbm, Enoph, Psa, CG17928, RpS28b,
d4, Gpdh1, ttv, CG4496, Aos1, CG46311, tapas, CG32221, CG45428, Trc8, CG4174, Bap60, CG42671, fs(1)K10, Ugalt, Mms19, CG40191, Pex16, asRNA:CR45135, tRNA:Ser-TGA-2-1, chinmo, Atu, Plp, CG6329, CG4586,
Dp, mthl14, CG13654, Abcd3, UQCR-Q, CG8191, Echs1, CG9663, CG7458, elav, Tgi, l(2)k09848, CG11779, CG9004, Aldh7A1, Gfat2, FBgn0015393, RpL35, vari, lncRNA:CR43765, CG9609, e(r), CG7720, Uba5, Arl4,
CG3036, yin, sr, Hnf4, CG7632, phr6-4, Top1, Hsc70-4, CG1582, Jheh1, CG32365, CG43210, CG5721, MKP-4, IntS1, CG45086, c12.2, orion, brun, AOX1, CG6225, CG17646, nsl1, puc, Vha68-2,
crq, RpL18A, skd, Gbs-76A, Cdc27, lncRNA:CR44740, CG30015, CG13339, Eno, Zw, norpA, N, bic, TfIIEalpha, pzg, Naprt, Trl, bip1, Dap160, ERp44, CG31279, CG7231, tws, lncRNA:CR32660, Cad87A,
CG11686, CaMKII, CG34459, CG5535, CG7460, asRNA:CR43481, CG9231, CG11596, CG9416, mr, Gmd, Fer1HCH, mael, CG3437, CG31729, Adck1, asRNA:CR44114, Pde9, lncRNA:CR44805, GAPcenA, Stat92E, CAH3, corto, lncRNA:CR45668, glec,
GstE3, Gpat4, Paip2, ssp2, Spase22-23, CG14629, gw, Dhc64C, RpS16, Seipin, ush, CG6707, Sin3A, enok, CG3552, Mondo, chas, Fbw5, alph, Kdm2, ebd2, lncRNA:CR46102, CIAPIN1, Rok, CG17328,
Lmpt, plx, mir-4977, corolla, NaPi-III, Prp39, CG10026, mew, CG1965, EMC6, TTLL12, CG4293, CG15208, Srg3, Polr2H, Desat1, Nsf2, Ccm3, Irbp18, asRNA:CR44982, Atg1, CG5112, mfrn, lncRNA:CR45018, Psf1,
Ugt35C1, mRpS11, Fem-1, CG8353, FBgn0038341, Pi3K21B, CG34015, olf186-M, cno, Arp3, Tasp1, cbt, CG13887, FBgn0037010, ast, gem, dpp, SLIRP1, CG33144, Ubc6, CG9743, CR44383, NUCB1, noc, SCCRO3,
step, sn, E(Pc), E2f2, snoRNA:Psi18S-1295, zfh2, CG46309, Lk6, Diedel, MESR4, CG14757, CG5455, CG45218, CG14647, bam, GatA, CG13185, rl, lncRNA:CR42719, CG6961, CG3919, Nt5a, CG13928, CG34126, nuf,
CG32590, CG3226, Ykt6, CtsL4, pigs, Mgstl, nonA, Uhg4, CG12746, Cyp6a2, sra, bchs, MFS10, AP-2alpha, mir-8, CG7430, pre-mod(mdg4)-X, BOD1, RfC38, AGO1, CG30156, Ogdh, Sf3b6, CG10098, Ubr3,
mago, CG2225, RPA1, l(3)L1231, asRNA:CR43243, Pde6, CG31224, nrv1, lncRNA:CR45564, mu2, elB, osa, Cyp6a14, ben, lncRNA:CR44068, Fatp3, CR43158, Pex14, dpr14, shep, asRNA:CR44866, Cam, Cyt-b5, RhoL, lncRNA:CR44868,
CG17760, Naglu, CG7668, PolD1, Nup160, park, CG5510, CG17261, Rlb1, spn-A, CG32369, Sac1, CG6923, snoRNA:Me18S-C1096, CG7655, TfIIA-S, snoRNA:Or-CD11c, fru, dnr1, Tlk, CG8818, CycB, CG5180, Ten-m, Ubqn,
GLaz, FBgn0021818, P58IPK, asRNA:CR44892, mir-14, CG31626, CG8578, Pgk, eEF5, snoRNA:Psi18S-525c, FBgn0058178, sev, asRNA:CR45134, CG13895, CG5757, Dhc36C, Ero1L, bi, Ubr1, MTF-1, Creld, CG17834, twz, bbg, Pits,
asRNA:CR46005, kermit, CG17982, CG13970, snoRNA:Or-aca5, CG11034, CG8026, Traf6, CG8366, Zfrp8, asRNA:CR44367, Ak2, bowl, Rbm13, garz, grk, CG42379, CG33111, UQCR-14, CG5541, CG44838, mib1, CG6310, EMC8-9, CG15117,
FBgn0037636, sick, Cyp4e2, CG18809, grp, CkIalpha, magu, CG10055, Ldh, RpL7A, lncRNA:CR44209, CG4199, lncRNA:CR45474, enc, pre-mod(mdg4)-AB, snoRNA:Psi28S-1175a, asRNA:CR43257, CG12290, psidin, CG43954, lncRNA:CR43857, pkaap, Ada2b, rdgB, AlaRS-m,
CG9795, GstE7, Nadk1a, CG7168, RnpS1, Not1, shn, CG32407, Sec24CD, PCB, scrib, CG42331, mthl1, fry, l(3)neo38, Csp, tio, mir-282, Abca3, fwd, Mef2, RpS10b, Tm1, rush, cnc,
Tet, dsx, SkpA, CG32795, Pdcd4, asRNA:CR42254, wit, ca, CG13907, Socs36E, Kmn2, CG45092, MsrA, sxc, asRNA:CR44375, CG9896, lncRNA:CR46075, CG3104, CG11857, U2af50, CG18766, spidey, Rtnl1, nkd, tai,
Sfxn1-3, lncRNA:CR45201, CG7694, RpS21, Polr1D, CG18259, SNF4Agamma, chic, E2f1, trol, Tsp3A, Wdr62, tRNA:Pro-CGG-2-3, CG7564, Oatp30B, Fkbp39, HDAC6, C3G, CG16903, yuri, Pglym78, Dyrk3, Sec13, B52, CG42709,
CG10802, CrebB, PEK, Mettl3, eIF3a, Fit1, CG31705, RpS4, ph-p, Obp99b, Fur1, CG6073, ap, Ect3, CG7639, vig, lncRNA:CR44444, lncRNA:CR43130, Df31, RhoGAP18B, Pef, T48, Chc, Ulp1, CG3651,
Gnpat, GIIIspla2, Atg6, dmrt93B, Nepl8, CG7992, Naa20A, Unc-115a, mthl5, CalpA, Pka-C1, CG31145, Ctl2, S6KL, scny, CG46321, drongo, EMC5, LTV1, mbl, Unc-76, DnaJ-1, pk, CG3909, Akap200,
pre-mod(mdg4)-U, FBgn0051713, D2hgdh, CG6236, Hmu, asRNA:bsAS, Scsalpha2, ctp, ifc, CG13868, Tep2, ATPsynF, nej, AnxB9, CG7849, out, CG4598, BTBD9, raskol, ghi, lncRNA:CR45609, Nf-YC, CG31688, Rtel1, Naxe,
CG2017, MED19, CG8677, CG33474, unc-119, Cyt-c-p, SF2, CG2246, Tsp42Eq, Or88a, aPKC, CG8728, NSD, CG4820, tx, Ntan1, Nadk1b, CG40045, RpL15, FBgn0033075, TAF1C-like, Dbp80, MCU, Dhdds, Tusp,
RpS27A, Mgat2, FBgn0261353, DUBAI, O-fut2, CG9281, eIF4E1, CG3625, noi, RpL11, CG14450, Ptpmeg2, CG4949, CG3548, pes, CG14411, dve, ITP, Pal1, dsx-c73A, CG6424, Ttd14, Fibp, lncRNA:CR44218, pns,
CG8046, kirre, Nrg, Cadps, CG17754, CG15390, CG31522, Con, CG31886, deltaCOP, dap, CG30020, CG6006, alphaCOP, mura, Ptx1, lncRNA:flam, lncRNA:CR43126, JIL-1, stv, FBgn0259704, CG6621, CG8003, Invadolysin, RpL22,
Adgf-A2, bwa, stg, snoRNA:Psi18S-525b, snRNA:U1:21D, Hsc70-3, Rpp14a, Itpr, srl, CG16717, Rab18, CG42674, blow, CG30159, Hus1-like, lncRNA:CR44759, RpS14a, cana, Chd64, Trf4-1, snoRNA:Or-aca2, Mcad, Smyd4-4, CG1513, Cftr,
CG5056, jvl, lbl, CG17486, CG33672, eEF1delta, CG46310, Hr3, Pc, z, fs(1)Yb, PIG-F, CG9471, Nup153, shot, pre-mod(mdg4)-V, CG13901, tRNA:Trp-CCA-2-3, CG11638, RpS29, fax, lncRNA:CR46322, snoRNA:Me28S-U3344a, RpS7, CG7149,
CG7255, Syt14, Tmem18, Bulli, Asx, Moe, CG43229, SMC1, CG42307, cta, snoRNA:Psi28S-2562, ND-B18, mthl3, Nubp2, nudC, pad, CG2519, Fmo-2, sp3, tsr, CG3792, CG13692, Acbp1, Vinc, Gp93,
Vps2, CG1542, RpL41, Rrp1, CG9003, fliI, lncRNA:CR45530, Myd88, Dus2, Aplip1, scu, hdm, Tnpo, Nxf3, Socs16D, CG4360, CG9674, Ndf, CG5080, CG10949, Sec61alpha, CG17490, lncRNA:CR46257, Cp190, CG11367,
Smr, EloB, tun, Pde8, SelR, CG12224, cib, fws, CG34228, FBgn0263740, CG42380, Wnt5, RpS8, CG11109, armi, CG42518, pll, CG11777, eff, mir-4955, KP78b, nebu, Gprk2, SrpRbeta, CG8531,
RpL31, imd, CG11882, RpS5a, wgn, Pisd, Sarm, CG31223, Mocs1, trbl, CG7943, dock, eIF6, neur, lncRNA:CR46006, ems, lncRNA:CR45681, X11L, CG6511, Hsp22, SREBP, CG1785, Fmr1, KrT95D, clu,
Ptip, Tailor, CG10417, lncRNA:CR44206, Orai, mim, usp, ND-MLRQ, TRAM, CG32066, Pgant9, Galphai, Tsp86D, CG4733, klar, lncRNA:CR44713, Sumo, Grip, CG34370, lncRNA:CR46336, Pp1alpha-96A, pds5, snoRNA:Psi18S-1275, CG3434, emb,
miple2, CG1354, Prx6c, CG11790, Usp10, CG43345, Optix, gb, CG11885, Hs6st, oxt, tacc, cm, stau, CG14610, CG31998, CG7970, POSH, PGRP-LA, lncRNA:CR45638, ttk, LpR2, Agpat3, Nt5b, pyr,
Men, Cdc37, lncRNA:CR44714, CG1738, ash2, CG12895, pico, Cyp6a23, CG3638, Kat60, ebd1, stet, ball, CG32313, l(1)G0469, vimar, lncRNA:CR44712, RhoGAP71E, Ras64B, twr, Mob2, Usp12-46, SCAP, Pof, CG42613,
Rs1, lncRNA:CR45805, Sec61gamma, FBgn0026370, Epp, CG9175, Spt20, Maf1, CG31259, Shrm, CG17002, wg, aos, tRNA:Ile-AAT-1-4, trio, FBgn0028974, asRNA:CR43467, FBgn0260441, ptc, CG5098, asRNA:CR45623, rdgBbeta, CG18622, Nmda1, CG2790,
PolA2, kuz, Nelf-E, Larp7, Tob, HmgZ, CG9331, nmo, jar, CG11504, Exn, CG32486, hppy, snRNA:LU, CG1544, Col4a1, Apt1, spin, Hsp68, Xrp1, AspRS, Map205, D19B, lncRNA:CR44733, brat,
asRNA:CR45501, CG10395, CHMP2B, grsm, CG32813, Csk, asRNA:CR43425, CG12096, mir-2496, CG6693, NTPase, CG17260, aralar1, Bet1, by, sordd1, CG42637, Bacc, Kank, PRL-1, tzn, Vps39, lncRNA:CR44619, Syp, lncRNA:CR44810,
Tom7, Uba3, Vta1, Scgbeta, CG8306, Ppa, CG32176, tRNA:Lys-CTT-1-1, CG7900, RpL30, CG42806, Atx2, Indy, AP-1gamma, Jwa, tRNA:Ile-TAT-1-1, tna, CG18547, CG14339, Ripalpha, hry, CG33155, bigmax, CG13630, Pp2B-14D,
RpS19a, tamo, CycC, Sgf29, akirin, Mpcp2, Chchd2, wun2, CG9114, Acsf2, vir-1, CG43051, Cpsf160, Eaf, amon, Ptpa, Atg13, Gen, pdgy, htk, asRNA:CR43933, CG14186, mub, ZnT41F, Hsp60A,
CG45085, Gart, primo-1, CG1792, Lac, CG8360, AhcyL2, CG8243, CG13919, CG13896, CG17734, Delta, mRpL53, CG2972, CG31211, CG11883, CG5335, eEF2, lncRNA:CR45997, MED25, CG15747, Lint-1, CG10165, fok, sgg,
ck, CG6163, CCHa1-R, CG10962, CG3505, asRNA:CR43833, dpr20, mTor, Sting, Usp7, Hr39, wcy, cv-2, CG3770, CG5946, snoRNA:Psi28S-2444, CG9849, Coq4, CG45064, CG14464, CG1265, Sirt2, CG1628, cindr, CG4619,
CG33116, Mau2, His3.3A, FBgn0036999, Wnk, tou, lncRNA:CR45054, jp, CG9147, lncRNA:CR45187, fabp, exu, Slc45-1, CG11076, sds22, MFS17, lncRNA:CR43651, CG14762, Nnf1a, Spt, mlt, CG8097, FBgn0001981, fray, CG1486,
CG8320, Swt1, GstE8, Tsp96F, BEAF-32, asRNA:CR44031, CG6324, sbb, l(3)05822, CG8468, ova, rols, ea, PIG-Q, CG11679, Lrp4, CG42340, bab2, Gbeta76C, Spc25, Hs2st, Sms, Cyp6a8, cue, lncRNA:CR44762,
CG10214, Nop17l, Vps33B, S, CG8547, CG12848, fs(1)h, CG11755, pyd, blot, Uck, RpL23, asRNA:CR44169, CG7600, pre-mod(mdg4)-Y, ND-24, ZnT63C, CG1607, Pex11ab, mRpL47, aux, CG14641, Golgin97, COX7AL2, Ugt316A1,
CG17294, CG14478, Tpst, Skp2, Akt, Vang, CG43736, CG5254, lncRNA:CR43900, crp, ktub, HmgD, Strica, mh, snoRNA:Me28S-U2134a, puml, CG8001, Bcat, dmpd, tRNA:Ile-TAT-1-2, lncRNA:CR44758, Moca-cyp, Ilk, lncRNA:CR44904, GCS2beta,
cact, Cip4, mir-3641, Idh3b, tral, CG31637, Atg17, be, CG12054, mbc, RpL10, egr, Sec61beta, CG7130, CG7182, ncd, alien, ytr, Uhg8, CG34376, CG12851, Dgk, RecQ5, Mct1, axo,
Dp1, mir-279, asRNA:CR44429, MED30, CG7841, velo, Trf2, CG42258, RpL24, lncRNA:CR44895, Mnr, Hsp23, Ten-a, CG7988, lncRNA:CR44885, PIG-L, Liprin-alpha, trsn, PlexA, gus, lncRNA:CR41257, cnn, CG11737, CG34290, trc,
Calr, tRNA:Ile-AAT-1-5, Rsbp15, CG18170, mir-4978, Stt3B, NdufV3, Abl, Cul4, lncRNA:CR45183, mir-986, AdipoR, CAHbeta, FBgn0259700, CG10431, spict, px, Ythdc1, CG11658, l(2)34Fd, SamDC, MED26, CG3408, Ald1, foi,
lncRNA:CR44331, CG7029, CG1998, anox, Taf7, PPP4R2r, Tsp42Er, MED17, CG12608, asRNA:CR45132, Brca2, ec, EcR, CG33096, CG8206, Tmep, kuk, Ae2, woc, hwt, east, tRNA:Ala-AGC-2-1, Tcs5, EDTP, lncRNA:CR42657,
Spec2, Ppcdc, Ire1, Hrb87F, CG42496, lolal, gfzf, daw, CG7530, mir-275, opa, CG18661, TBC1D23, mfas, Eip63E, CG14408, snoRNA:Me18S-A425, Cyp6v1, CG42327, Mnat9, Su(z)2, pasi1, CG3760, aop, mir-305,
Glut4EF, mir-4942, LeuRS-m, Lamtor3, Hsc70-5, Idh, c11.1, Galphaq, Sry-delta, SLC5A11, botv, Z600, CG2931, MED6, Stt3A, CG6983, Naa80, AnxB10, Hacl, lncRNA:CR45267, mir-4962, CG32022, Egfr, Sxl, Spn42Da,
Dr, Ssl1, CG6695, CG40228, ATPsynbeta, CG3961, Ak3, RpS15, CG14036, CG33228, His4:CG31611, gro, Daxx, Mrgn1, Gadd45, VhaM9.7-b, spir, snoRNA:Me28S-A774a, Cisd2, Mec2, Rheb, AMPKalpha, Regnase-1, CG11617, Snoo,
eEF1alpha1, mir-4985, eIF1, lncRNA:CR45251, RpLP0, ced-6, Srp14, CG30105, bug, CG7099, IP3K1, asRNA:CR45908, Klp98A, nub, Pvf2, Hsp26, FER, CG1648, Reph, hrg, lncRNA:CR45637, inc, CG14053, Trmt6, tos,
l(1)G0289, Inx2, l(2)gd1, FBgn0261014, CG11964, fng, CG32318, Vhl, smo, Rad51D, Cad96Ca, Tsp42El, CG17528, Ino80, Nasp, levy, ND-49, zf30C, chb, CG15528, CG33217, amx, grn, snoRNA:Psi28S-3342, tay,
Btk, Hpf1, His3:CG31613, Dyro, CG43062, Usp2, red, snoRNA:Psi28S-2626, CG11357, CG8155, lace, FBgn0033356, Spn43Aa, Ntf-2, Pgm1, grh, CG30373, His3.3B, vsg, CG2930, Naa15-16, DIP-epsilon, Dhit, FBgn0082953, PMCA,
CG7379, aus, lncRNA:CR45552, Pgd, CG8036, Ube3a, pix, rngo, TP53INP, tRNA:Leu-CAA-2-1, kra, CR43687, Spf45, Nopp140, eIF5B, Mmp1, Gyf, Mob4, CG1946, DnaJ-H, Nf-YB, CkIIbeta, ps, mAcon1, snoRNA:Psi28S-2949,
CG45065, soti, Diap2, chk, RpL7-like, mRpS10, Vha100-2, sti, pnr, hemo, BCAS2, tmod, gol, CG10602, Bet3, Srrm1, SmE, PIG-M, Nt5c, CG31141, bsf, CG11523, Hexo2, Mal-A5, CG6966,
Meics, mirr, Atat, CG10731, mRpS23, asRNA:CR44293, Tim17b, wapl, Hgsnat, CG10348, CG13484, Keap1, ImpL2, Srp68, ArfGAP1, Adk2, sesB, Elp1, CG7627, CG2701, B4, CG8173, CG13501, Pdrg1, lncRNA:CR44499,
corn, INPP5E, CG8034, Ubi-p63E, dally, Spn55B, klg, tRNA:Val-TAC-1-1, RabGGTa, shi, ATPsynCF6, blw, HisT, lncRNA:CR45823, Crk, Msp300, GstD9, tank, Eglp4, CG14434, Chro, CG1307, CG1896, CG14645, Gs2,
Hph, slgA, alphaTub84B, sd, RapGAP1, Tfb1, CG18549, Glg1, Oat, LanB1, Ercc1, mir-3645, lncRNA:CR42646, Sesn, CG14995, lncRNA:CR43144, Doc3, Pfdn6, Spn42De, Set, unc, hang, Rab14, CG2059, snoRNA:Me18S-C419,
kz, CG5292, Rh5, CG31674, lncRNA:CR42794, SppL, RpL4, Asph, PIG-K, CG13096, dx, HSPC300, CG14253, P5CDh1, CG6023, CG17681, CG42561, snoRNA:U49:66Db, CG9853, kek4, Tsp42Eg, Neb-cGP, RpS14b, pippin, lncRNA:CR45650,
CG42673, SNRPG, CG1344, kek5, CG7737, ssp7, CG8372, Rev1, asRNA:CR44049, Nedd4, CG7006, lncRNA:CR44867, P5cr, CG42260, CG9921, Fitm, MAPk-Ak2, Uhg1, Ctr9, CG14636, lncRNA:CR44715, IntS14, Tsp42Ed, mrt, Appl,
CG1835, MED10, Mpc1, CG17597, lbe, CG6345, dlg1, lncRNA:CR45245, CheA56a, M6, CG17129, lncRNA:CR45793, CG8292, CG4630, pho, lncRNA:CR44717, CG15120, CG34288, tRNA:Ile-AAT-1-6, Msr-110, Spt7, CG10804, Zdhhc8, lncRNA:CR45640, FBgn0035707,
Traf4, Gga, Myo61F, mldr, peb, Myo28B1, CG2887, Bin1, CG10863, CG31548, CG3698, asRNA:CR46093, CG4239, Oatp74D, lncRNA:CR44933, jumu, CG4294, Rdh1, CG17883, Rpt4, Tmtc3, CG14965, CG10365, CG1416, lncRNA:CR43837,
Gpo1, caps, elm, CG10660, Glyat, retm, CG3719, asRNA:CR45874, wuho, asRNA:CR43957, CG13315, lncRNA:CR46090, CG11362, CycD, Debcl, brk, fend, chn, ninaG, eyg, Gyc76C, Lasp, SpdS, Adgf-A, msps,
muskelin, cmet, atl, RpL13A, CG4041, frc, vlc, lncRNA:CR30055, asRNA:CR45612
